plasma membrane leaflet composition variant
Caenorhabditis elegans, WormBase phenotype annotations

Any variation in the components that make up either of the two leaflets of the semipermeable bilayer surrounding a cell that separates the cell from its external environment compared to control.

Identifier: WBPhenotype:0002178
Parent terms: is a plasma membrane composition variant

Genes whose perturbation gives this phenotype (3):
- tat-5 (Phospholipid-transporting ATPase;putative phospholipid-transporting ATPase tat-5): (RNAi) WBPaper00040428
- wah-1 (Pyr_redox_2 domain-containing protein): (RNAi) WBPaper00031830
- tat-1 (Phospholipid-transporting ATPase tat-1): (RNAi) WBPaper00031830; (RNAi) WBPaper00030738
